Organism: Homo sapiens
Source: Rat Genome Database disease ontology annotations
Evidence codes: EXP inferred from experiment

Genes annotated directly (1):
- ESR2 (estrogen receptor 2): EXP from CTD PMID:21670126

Disease: Lithiasis
A condition characterized by the formation of CALCULI and concretions in the hollow organs or ducts of the body. They occur most often in the gallbladder, kidney, and lower urinary tract.
Identifier: DOID:9004764
Synonyms: Calculoses; Calculosis; Lithiases
Parent terms: is a Pathologic Processes
